periplasmic side of cell outer membrane
Escherichia coli K-12, Gene Ontology annotations

The leaflet of a outer cell membrane that faces the periplasm, including any protein embedded in, attached to, or peripherally associated with it.

Identifier: GO:0031241
Synonyms: internal leaflet of cell outer membrane; internal side of cell outer membrane; internal side of outer membrane
Parent terms: is a side of membrane; part of cell outer membrane
Child terms with annotated genes: Bam protein complex (5)
Aspect: cellular component
Evidence codes: IBA biological aspect of ancestor; IDA direct assay; IEA electronic annotation; RCA reviewed computational analysis

Genes annotated directly (5):
- lpoA (outer membrane lipoprotein - activator of MrcA activity): is active in, IBA | located in, IDA PMID:21183073; IEA
- lpoB (outer membrane lipoprotein - activator of MrcB activity): is active in, IBA | located in, IDA PMID:21183073; IEA
- mliC (inhibitor of c-type lysozyme, putative lipoprotein): located in, RCA PMID:18369469
- ppk (polyphosphate kinase): located in, IDA PMID:1331061
- rcsF (sensor lipoprotein RcsF): located in, IEA

Further genes annotated to more specific terms (5):
- bamC (outer membrane protein assembly factor BamC)
- bamD (outer membrane protein assembly factor BamD)
- bamB (outer membrane protein assembly factor BamB)
- bamA (outer membrane protein assembly factor BamA)
- bamE (outer membrane protein assembly factor BamE)
